glutamate-cysteine ligase complex
Caenorhabditis elegans, Gene Ontology annotations

An enzyme complex that catalyzes the ligation of L-glutamate to L-cysteine, forming gamma-L-glutamyl-L-cysteine.

Identifier: GO:0017109
Synonyms: gamma-glutamylcysteine synthetase complex
Parent terms: is a catalytic complex; part of cytoplasm
Aspect: cellular component
Evidence codes: IBA biological aspect of ancestor

Genes annotated directly (2):
- gclm-1 (GCS light chain): part of, IBA
- gcs-1 (Glutamate--cysteine ligase): part of, IBA
